# GTP binding

Organism: Rattus norvegicus
Source: Gene Ontology annotations
Aspect: molecular function
Evidence codes: IBA biological aspect of ancestor; IDA direct assay; IEA electronic annotation; IMP mutant phenotype; ISO sequence orthology; ISS sequence or structural similarity; NAS non-traceable author statement; TAS traceable author statement

Binding to GTP, guanosine triphosphate.

Genes annotated directly (57):
- Arf1 (ARF GTPase 1): enables, IDA PMID:7552752; IEA; IBA; ISO
- Arl3 (ARF like GTPase 3): enables, IDA PMID:8034651; IEA; IBA; ISO
- Arl5a (ARF like GTPase 5A): enables, TAS PMID:8765741; IEA; IBA
- Atl1 (atlastin GTPase 1): enables, IMP PMID:16537571; IEA; IBA
- Cdc42 (cell division cycle 42): enables, TAS PMID:15537656; IDA PMID:17161586; IEA; IBA; 1 more
- Dnm2 (dynamin 2): enables, TAS PMID:11583995; IEA
- Eif2b1 (eukaryotic translation initiation factor 2B subunit alpha): enables, IMP PMID:3818593
- Eif2b2 (eukaryotic translation initiation factor 2B subunit beta): enables, ISS; ISO
- Gch1 (GTP cyclohydrolase 1): enables, IDA PMID:2557335; IDA PMID:8486153; ISO
- Gnai1 (G protein subunit alpha i1): enables, IDA PMID:19703466; IDA PMID:25037222; IMP PMID:8073283; IMP PMID:8939752; 2 more
- Gnao1 (G protein subunit alpha o1): enables, IDA PMID:11100733; IEA; ISO
- Gnas (GNAS complex locus): enables, IDA PMID:21084061; TAS PMID:3086867; IEA
- Gnat1 (G protein subunit alpha transducin 1): enables, IDA PMID:7596440; IEA
- Gnat3 (G protein subunit alpha transducin 3): enables, IDA PMID:7626029; IEA
- Gnl3 (G protein nucleolar 3): enables, IMP PMID:15657390; IEA; ISO
- H1f4 (H1.4 linker histone, cluster member): enables, IDA PMID:9109385
- Hsp90aa1 (heat shock protein 90 alpha family class A member 1): enables, IDA PMID:12755697; IEA
- Hsp90ab1 (heat shock protein 90 alpha family class B member 1): enables, IDA PMID:12755697; IEA
- Mfn2 (mitofusin 2): enables, IMP PMID:15322553; IEA
- Mtif2 (mitochondrial translational initiation factor 2): enables, TAS PMID:12932832; IEA
- Pck1 (phosphoenolpyruvate carboxykinase 1): enables, IDA PMID:17685635; IEA; ISO
- Pip4k2b (phosphatidylinositol-5-phosphate 4-kinase type 2 beta): enables, ISS; ISO
- Rab11a (RAB11a, member RAS oncogene family): enables, TAS PMID:1711847; IDA PMID:17158030; IEA; IBA
- Rab12 (RAB12, member RAS oncogene family): enables, TAS PMID:8575079; IEA
- Rab15 (RAB15, member RAS oncogene family): enables, TAS PMID:1313420; IEA
- Rab1a (RAB1A, member RAS oncogene family): enables, IDA PMID:8807639; IEA
- Rab26 (RAB26, member RAS oncogene family): enables, IDA PMID:10857477; TAS PMID:7864900; IEA; IBA; 1 more
- Rab28 (RAB28, member RAS oncogene family): enables, IDA PMID:8647132; IEA; ISS; ISO
- Rab29 (RAB29, member RAS oncogene family): enables, IDA PMID:9177482; IEA; ISO
- Rab2a (RAB2A, member RAS oncogene family): enables, IDA PMID:8807639; IEA; ISS; IBA; 1 more
- Rab38 (RAB38, member RAS oncogene family): enables, TAS PMID:11337364; IDA PMID:15843158; IEA
- Rab3a (RAB3A, member RAS oncogene family): enables, IDA PMID:8807639; IEA
- Rab3b (RAB3B, member RAS oncogene family): enables, NAS PMID:9245721; IEA
- Rab40c (Rab40c, member RAS oncogene family): enables, IDA PMID:15160388; IEA
- Rab4a (RAB4A, member RAS oncogene family): enables, IDA PMID:11063739; TAS PMID:7575448; IDA PMID:8037667; IDA PMID:8807639; 5 more
- Rab6a (RAB6A, member RAS oncogene family): enables, IDA PMID:8807639; IEA; ISS; ISO
- Rab7a (RAB7A, member RAS oncogene family): enables, IDA PMID:16040606; IEA; ISO
- Rab9a (RAB9A, member RAS oncogene family): enables, TAS PMID:12051767; IEA; ISS; ISO
- Rac1 (Rac family small GTPase 1): enables, IDA PMID:12672819; IDA PMID:15788770; IEA; IBA; 1 more
- Rala (RAS like proto-oncogene A): enables, NAS PMID:7687439; IEA; ISO
- Ralb (RAS like proto-oncogene B): enables, NAS PMID:7687439; IEA; ISS; ISO
- Ran (RAN, member RAS oncogene family): enables, IDA PMID:19505478; IEA; ISO
- Rap1a (RAP1A, member of RAS oncogene family): enables, IDA PMID:20339002; IEA
- Rap1b (RAP1B, member of RAS oncogene family): enables, TAS PMID:9149109; IEA; ISS; ISO
- Rasd2 (RASD family, member 2): enables, IDA PMID:10467249; IEA
- Rem2 (RRAD and GEM like GTPase 2): enables, IDA PMID:10727423; IEA; IBA
- Rheb (Ras homolog, mTORC1 binding): enables, IDA PMID:16354680; IEA; ISO
- Rhoa (ras homolog family member A): enables, TAS PMID:12782387; IDA PMID:20472934; IEA; IBA; 1 more
- Rhob (ras homolog family member B): enables, TAS PMID:1400319; IEA; IBA
- Rraga (Ras-related GTP binding A): enables, IDA PMID:7499430; IEA; ISS; IBA; 1 more
- Rragb (Ras-related GTP binding B): enables, IDA PMID:7499430; IEA; ISS; IBA; 1 more
- Septin3 (septin 3): enables, IDA PMID:10744683; IEA
- Septin5 (septin 5): enables, IDA PMID:17685441; IEA
- Tgm2 (transglutaminase 2): enables, IDA PMID:14970202; ISO
- Trim23 (tripartite motif-containing 23): enables, IDA PMID:8473324; IEA; ISS; IBA; 1 more
- Tufm (Tu translation elongation factor, mitochondrial): enables, IEA; ISS
- Ucp1 (uncoupling protein 1): enables, IDA PMID:12479871

Genes annotated directly: enables, IEA (156):
1700009N14Rikl, Adss1, Adss2, Agap1, Agap3, Arfrp1, Arhgap35, Arl10, Arl13a, Arl13b, Arl15, Arl16, Arl9, Atl2, Bms1, Dapk1, Diras3, Dnajc27, Dnm1, Dnm1l, Dnm3, Drg1, Drg2, Eef1a1, Eef1a1l1,
Eef1a1l2, Eef1a2, Eef2, Efl1, Eftud2, Ehd1, Ehd2, Ehd3, Ehd4, Eif2s3, Eif2s3y, ENSRNOG00000063623, ENSRNOG00000063798, ENSRNOG00000066432, Eral1, Eras, Fkbp11, Gbp5, Gbp6, Gfm1, Gfm2, Gimap4, Gimap5, Gimap6, Gimap8,
Gimap9, Gimd1, Gna14, Gnai2, Gnai3, Gnal, Gnaq, Gnat2, Gnaz, Gnl1, Gnl2, Gnl3l, Gspt1, Gspt2, Gtpbp10, Gtpbp3, Gtpbp8, Guf1, Gvin1, Gvinp1, Hbs1l, Hcar2, Hrasl1, Ifgga2l1, Ifgga2l2,
Ifgga4l, Ifi47, Ift27, Igtp, Igtpl1, Irgc, Irgm, Irgm2, Kras, LOC102550225, LOC134483037, LOC134483113, LOC134483166, Lrrk1, Mfn1, Mras, Mtg1, Mx1, Nkiras1, Nkiras2, Nras, Ola1, Opa1, Pck2, Rab17,
Rab18, Rab19, Rab20, Rab23, Rab25, Rab2b, Rab30, Rab32, Rab36, Rab3c, Rab3d, Rab40b, Rab43, Rab5b, Rab6b, Rab7b, Rab8b, Rab9b, Rasd1, Rasl10a, Rasl10b, Rasl11a, Rasl11b, Rasl12, Rasl2-9,
Rem1, Rerg, Rergl, RGD1309362, RGD1559575, Rhoal1, Rhobtb2, Rhobtb3, Rhoc, Rnd1, Rnd2, Rras, Rras2, Sar1a, Sar1b, Septin1, Septin10, Septin11, Septin14, Septin2, Septin6, Septin7, Septin7-ps5, Septin8, Septin9,
Srl, Srpra, Srprb, Suclg2, Tubal3, Urgcp

Genes annotated directly: enables, IEA; ISS; ISO (15):
Rab10 Gtpbp1 Rab13 Rab21 Rab1b Septin12 Hras Rnf135 Gtpbp4 Rab14 Rab8a Lsg1 Rhot1 Rab31 Rit2

Genes annotated directly: enables, IEA; ISO (34):
- Agap2 (ArfGAP with GTPase domain, ankyrin repeat and PH domain 2)
- Arl8a (ARF like GTPase 8A)
- Arl8b (ARF like GTPase 8B)
- Cplane2 (ciliogenesis and planar polarity effector complex subunit 2)
- Diras1 (DIRAS family GTPase 1)
- Diras2 (DIRAS family GTPase 2)
- Eefsec (eukaryotic elongation factor, selenocysteine-tRNA-specific)
- Eif5b (eukaryotic translation initiation factor 5B)
- Fkbp4 (FKBP prolyl isomerase 4)
- Gimap1 (GTPase, IMAP family member 1)
- Gimap7 (GTPase, IMAP family member 7)
- Gtpbp2 (GTP binding protein 2)
- Gtpbp6 (GTP binding protein 6)
- Lrrk2 (leucine-rich repeat kinase 2)
- Mfhas1 (multifunctional ROCO family signaling regulator 1)
- Mmaa (metabolism of cobalamin associated A)
- Mx2 (MX dynamin like GTPase 2)
- Noa1 (nitric oxide associated 1)
- Rab22a (RAB22A, member RAS oncogene family)
- Rab5a (RAB5A, member RAS oncogene family)
- Rab5al1 (Rab5a, member RAS oncogene family-like 1)
- Rabl2 (RAB, member of RAS oncogene family like 2)
- Rabl3 (RAB, member of RAS oncogene family-like 3)
- Rac2 (Rac family small GTPase 2)
- Rap2a (RAP2A, member of RAS oncogene family)
- Rap2b (RAP2B, member of RAS oncogene family)
- Rap2c (RAP2C, member of RAS oncogene family)
- Rhebl1 (RHEB like 1)
- Rhoj (ras homolog family member J)
- Rig1 (RNA sensor RIG-1)
- Rit1 (Ras-like without CAAX 1)
- Rragc (Ras-related GTP binding C)
- Septin4 (septin 4)
- Srp54a (signal recognition particle 54A)

Genes annotated directly: enables, IEA; IBA (52):
Tubd1, Rab37, Arl6, Arl11, Arl4c, Tubg1, Rhoq, Rhot2, Gbp4, Tubb2a, Arl4d, Atl3, Tuba1c, Tuba1a-ps1, Tuba8, Gbp3, Rhof, Rab39a, Rab5c, Rab4b, Rhog, Tubb2b, Rac3, Gbp6-ps3, Tubg2,
Rab33a, Rab34, Rab44, Tube1, ENSRNOG00000066330, Mxd3, Rab42, Arl5c, Arf3, Arf2, Tuba3a, Tubb1, Tuba4a, Arf5, Tuba3b, Rnd3, Mtg2, Rab24, Cracr2a, Rhou, Gbp2, Rab33b, Arl14, Rhobtb1, Rhov,
Arl5b, Rrad

Genes annotated directly: enables, IEA; IBA; ISO (15):
- Rasef (RAS and EF hand domain containing)
- Tubb4a (tubulin, beta 4A class IVa)
- Tuba1a (tubulin, alpha 1A)
- Rragd (Ras-related GTP binding D)
- Tubb4b (tubulin, beta 4B class IVb)
- Tubb5 (tubulin, beta 5 class I)
- Rhoh (ras homolog family member H)
- Gem (GTP binding protein overexpressed in skeletal muscle)
- Gbp1 (guanylate binding protein 1)
- Rhod (ras homolog family member D)
- Rabl6 (RAB, member RAS oncogene family-like 6)
- Arf4 (ARF GTPase 4)
- Arl2 (ARF like GTPase 2)
- Tubb6 (tubulin, beta 6 class V)
- Gbp7 (guanylate binding protein 7)

Genes annotated directly: enables, IEA; ISS; IBA; ISO (10):
Tubb3, Arl1, Rab27a, Rab35, Rab11b, Arf6, Rnf112, Tuba1b, Rab27b, Arl4a

Genes annotated directly: enables, ISO (5):
- Insr (insulin receptor)
- Anxa6 (annexin A6)
- Thg1l (tRNA-histidine guanylyltransferase 1-like)
- Glud1 (glutamate dehydrogenase 1)
- Mrgprx3 (MAS related GPR family member X3)

Shown not to apply (2):
- Dync1li1 (dynein cytoplasmic 1 light intermediate chain 1): enables, ISO
- Irgq (immunity-related GTPase Q): enables, ISO

Identifier: GO:0005525
Parent terms: is a guanyl ribonucleotide binding; is a purine ribonucleoside triphosphate binding; is a anion binding
